Organism: Saccharomyces cerevisiae S288C
Source: Gene Ontology annotations
Aspect: molecular function
Evidence codes: EXP inferred from experiment; IBA biological aspect of ancestor; IDA direct assay; IEA electronic annotation; IMP mutant phenotype; RCA reviewed computational analysis

Genes annotated directly (1):
- GLT1: enables, EXP PMID:4362465; EXP PMID:7047525; IDA PMID:7836314; IMP PMID:7836314; 4 more

GO term: glutamate synthase (NADH) activity
Catalysis of the reaction: 2 L-glutamate + NAD+ = 2-oxoglutarate + L-glutamine + H+ + NADH.
Identifier: GO:0016040
Parent terms: is a glutamate synthase activity
